GLB1L2
Homo sapiens, Enrichr library BioPlex 2017

Set type: proteins that physically interact with the named protein or belong to its complex
Resource: http://bioplex.hms.harvard.edu/

Genes (20):
ASIC4, ATP2B2, CHST6, ENPP6, FUT1, FUT3, GOLPH3L, GRIA3, HSPA5, MPPE1, NCEH1, P2RX1, PEX19, PLTP, PNLDC1, SCN3B, SLC39A12, SLC39A4, SPTB, TCTN2
